# lrpap1

Organism: Homo sapiens
Source: Harmonizome dataset GeneRIF Biological Term Annotations
Set type: biological term
Association: gene-biological term associations from literature-supported statements describing functions of genes
Measurement: association by literature curation

low density lipoprotein receptor-related protein associated protein 1. This gene encodes a protein that interacts with the low density lipoprotein (LDL) receptor-related protein and facilitates its proper folding and localization by preventing the binding of ligands. Mutations in this gene have been identified in individuals with myopia 23. Alternative splicing results in multiple transcript variants. [provided by RefSeq, Dec 2013] (NCBI Entrez Gene Database, 4043)

Genes (8):
SLC39A5, ACE, LRPAP1, SCO2, CTSH, CENPI, P3H2, ZNF644
